Organism: Homo sapiens
Source: Enrichr library COMPARTMENTS Curated 2025
Set type: proteins located in a subcellular compartment
Resource: https://compartments.jensenlab.org/Search

Genes (10):
- DBT (dihydrolipoamide branched chain transacylase E2)
- ABHD11 (abhydrolase domain containing 11)
- OGDHL (oxoglutarate dehydrogenase L)
- BCKDHB (branched chain keto acid dehydrogenase E1 subunit beta)
- KGD4 (alpha-ketoglutarate dehydrogenase subunit 4)
- BCKDK (branched chain keto acid dehydrogenase kinase)
- BCKDHA (branched chain keto acid dehydrogenase E1 subunit alpha)
- OGDH (oxoglutarate dehydrogenase)
- LDHD (lactate dehydrogenase D)
- DLST (dihydrolipoamide S-succinyltransferase)

Set: OXOGLUTARATE DEHYDROGENASE COMPLEX
